AGR2 (Homo sapiens): relations recorded in curated interaction databases (part 2 of 2)

AGR2 interacts with MSH6 (BioGRID) [PMID 30575818]; MTAP (BioGRID) [PMID 30575818]; MTCH2 (BioGRID) [PMID 30575818]; MTHFD1 (BioGRID) [PMID 30575818]; MTPN (BioGRID) [PMID 30575818]; MUC19 (BioGRID) [PMID 30575818]; MUC2 (IntAct/DIP) [PMID 19359471, 34237462]; MUC5AC (BioGRID) [PMID 31436131]; MUC5B (BioGRID) [PMID 30575818, 31436131]; MVD (BioGRID) [PMID 30575818]; MYBBP1A (BioGRID) [PMID 30575818]; MYCBP2 (BioGRID) [PMID 30575818]; MYEF2 (BioGRID) [PMID 30575818]; MYG1 (BioGRID) [PMID 30575818]; MYH10 (BioGRID) [PMID 30575818]; MYH11 (BioGRID) [PMID 30575818]; MYH14 (BioGRID) [PMID 30575818]; MYH2 (HPRD) [PMID 15013951]; MYH9 (BioGRID) [PMID 30575818]; MYL2 (BioGRID) [PMID 30575818]; MYL6 (IntAct/BioGRID) [PMID 30575818, 32296183]; MYO15A (BioGRID) [PMID 30575818]; MYO16 (BioGRID) [PMID 30575818]; MYO1B (BioGRID) [PMID 30575818]; MYO1C (BioGRID) [PMID 30575818].
AGR2 interacts with MYOCD (BioGRID) [PMID 30575818]; MYOF (BioGRID) [PMID 30575818]; NAA35 (BioGRID) [PMID 30575818]; NAGK (BioGRID) [PMID 30575818]; NAMPT (BioGRID) [PMID 30575818]; NANS (BioGRID) [PMID 30575818]; NBAS (BioGRID) [PMID 30575818]; NCBP1 (BioGRID) [PMID 30575818]; NCL (BioGRID) [PMID 30575818]; NDUFA13 (BioGRID) [PMID 30575818]; NDUFA4 (BioGRID) [PMID 30575818]; NDUFA9 (BioGRID) [PMID 30575818]; NDUFB2 (BioGRID) [PMID 32296183]; NDUFS7 (BioGRID) [PMID 30575818]; NFIA (BioGRID) [PMID 30575818]; NHERF1 (BioGRID) [PMID 30575818]; NHLRC2 (BioGRID) [PMID 30575818]; NIBAN2 (BioGRID) [PMID 30575818]; NME1 (BioGRID) [PMID 30575818, 31436131]; NMT1 (BioGRID) [PMID 30575818]; NNT (BioGRID) [PMID 30575818]; NONO (BioGRID) [PMID 30575818]; NOP56 (BioGRID) [PMID 30575818]; NOP58 (BioGRID) [PMID 30575818]; NOS2 (BioGRID) [PMID 23438482].
AGR2 interacts with NPEPPS (BioGRID) [PMID 30575818]; NPM1 (BioGRID) [PMID 23402259]; NQO1 (BioGRID) [PMID 30575818]; NRAS (BioGRID) [PMID 30575818]; NRF1 (IntAct/BioGRID) [PMID 32296183]; NRIP1 (BioGRID) [PMID 20888340]; NRSN1 (BioGRID) [PMID 33961781]; NSD1 (IntAct/BioGRID) [PMID 32296183]; NSDHL (BioGRID) [PMID 30575818]; NSUN2 (BioGRID) [PMID 30575818]; NT5C2 (BioGRID) [PMID 30575818]; NTAQ1 (IntAct/BioGRID) [PMID 32296183]; NUMA1 (BioGRID) [PMID 30575818]; NUP54 (IntAct/BioGRID) [PMID 32296183]; NUP58 (IntAct/BioGRID) [PMID 32296183]; NUP62CL (IntAct/BioGRID) [PMID 25416956, 32296183]; NUTF2 (BioGRID) [PMID 30575818]; OGDH (BioGRID) [PMID 30575818]; OLA1 (BioGRID) [PMID 30575818]; OSTF1 (BioGRID) [PMID 30575818, 32296183]; P4HB (BioGRID) [PMID 30575818, 31436131]; PABPC1 (BioGRID) [PMID 30575818]; PACS2 (BioGRID) [PMID 30575818]; PAICS (BioGRID) [PMID 30575818]; PALS2 (BioGRID) [PMID 30575818].
AGR2 interacts with PAPSS2 (BioGRID) [PMID 30575818]; PARK7 (BioGRID) [PMID 30575818]; PARP1 (BioGRID) [PMID 30575818, 35013556]; PC (BioGRID) [PMID 30575818]; PCBP2 (BioGRID) [PMID 30575818]; PCCA (BioGRID) [PMID 30575818]; PCCB (BioGRID) [PMID 30575818]; PCDHA8 (BioGRID) [PMID 30575818]; PCLO (BioGRID) [PMID 30575818]; PCMT1 (BioGRID) [PMID 31436131]; PCNX1 (BioGRID) [PMID 30575818]; PDCD6IP (BioGRID) [PMID 30575818]; PDIA3 (BioGRID) [PMID 30575818, 31436131]; PDIA4 (BioGRID) [PMID 30575818]; PDIA6 (BioGRID) [PMID 30575818, 31436131]; PDLIM3 (BioGRID) [PMID 30575818]; PDXDC1 (BioGRID) [PMID 30575818]; PEAK1 (BioGRID) [PMID 30575818]; PEBP1 (BioGRID) [PMID 30575818]; PFKP (BioGRID) [PMID 30575818]; PFN1 (BioGRID) [PMID 30575818]; PGAM1 (BioGRID) [PMID 30575818]; PGD (BioGRID) [PMID 30575818]; PGK1 (BioGRID) [PMID 30575818, 31436131]; PGLS (BioGRID) [PMID 30575818].
AGR2 interacts with PGM2 (BioGRID) [PMID 30575818]; PHB1 (BioGRID) [PMID 30575818]; PHB2 (BioGRID) [PMID 30575818]; PHC3 (IntAct/BioGRID) [PMID 32296183]; PHGDH (BioGRID) [PMID 30575818]; PICALM (BioGRID) [PMID 30575818]; PINK1 (BioGRID) [PMID 33961781]; PIR (BioGRID) [PMID 30575818]; PKM (BioGRID) [PMID 30575818, 31436131]; PLEC (BioGRID) [PMID 30575818]; PNP (BioGRID) [PMID 30575818]; POGZ (IntAct/BioGRID) [PMID 32296183]; POLR2A (BioGRID) [PMID 30575818]; POLR2L (IntAct/BioGRID) [PMID 32296183]; POM121 (IntAct/BioGRID/HPRD) [PMID 16189514, 25416956, 32296183]; POM121C (BioGRID/HPRD) [PMID 16189514, 25416956, 30575818, 32296183]; POP1 (BioGRID) [PMID 30575818]; POU5F1 (BioGRID) [PMID 21151833]; POU6F2 (IntAct) [PMID 32296183]; PPA1 (BioGRID) [PMID 30575818]; PPA2 (BioGRID) [PMID 30575818]; PPIA (BioGRID) [PMID 30575818, 31436131]; PPIB (BioGRID) [PMID 30575818, 31436131]; PPP1CA (BioGRID) [PMID 30575818]; PPP2R1A (BioGRID) [PMID 30575818].
AGR2 interacts with PPP2R2D (BioGRID) [PMID 30575818]; PRDX1 (BioGRID) [PMID 30575818, 31436131]; PRDX2 (BioGRID) [PMID 30575818]; PRDX3 (BioGRID) [PMID 30575818]; PRDX4 (BioGRID) [PMID 30575818, 31436131]; PRDX5 (BioGRID) [PMID 30575818]; PRDX6 (BioGRID) [PMID 30575818, 31436131]; PRKACA (BioGRID) [PMID 30575818]; PRKCSH (BioGRID) [PMID 30575818]; PRKDC (BioGRID) [PMID 30575818]; PRMT1 (BioGRID) [PMID 30575818]; PRMT5 (BioGRID) [PMID 30575818]; PRPF18 (IntAct) [PMID 32296183]; PRPF19 (BioGRID) [PMID 30575818]; PRPF8 (BioGRID) [PMID 30575818]; PRPS1 (BioGRID) [PMID 30575818]; PRSS3 (BioGRID) [PMID 30575818]; PSIP1 (BioGRID) [PMID 30575818]; PSMA1 (IntAct/BioGRID) [PMID 32296183]; PSMA2 (BioGRID) [PMID 30575818]; PSMA3 (BioGRID) [PMID 30575818]; PSMA4 (BioGRID) [PMID 30575818]; PSMA5 (BioGRID) [PMID 30575818]; PSMA6 (BioGRID) [PMID 30575818]; PSMA7 (BioGRID) [PMID 30575818].
AGR2 interacts with PSMB1 (IntAct/BioGRID) [PMID 30575818, 32296183]; PSMB2 (BioGRID) [PMID 30575818]; PSMB3 (BioGRID) [PMID 30575818]; PSMB4 (BioGRID) [PMID 30575818]; PSMB5 (BioGRID) [PMID 30575818]; PSMB6 (BioGRID) [PMID 30575818]; PSMC3 (BioGRID) [PMID 30575818]; PSMC4 (BioGRID) [PMID 30575818]; PSMD1 (BioGRID) [PMID 30575818]; PSMD12 (BioGRID) [PMID 30575818]; PSMD13 (BioGRID) [PMID 30575818]; PSMD14 (BioGRID) [PMID 30575818]; PSMD2 (BioGRID) [PMID 30575818]; PSMD3 (BioGRID) [PMID 30575818]; PSMD5 (BioGRID) [PMID 30575818]; PSMD6 (BioGRID) [PMID 30575818]; PSME1 (BioGRID) [PMID 30575818]; PSME3 (BioGRID) [PMID 30575818]; PSORS1C2 (IntAct/BioGRID) [PMID 32296183]; PTBP1 (BioGRID) [PMID 30575818]; PTDSS1 (BioGRID) [PMID 33961781]; PTGES3 (BioGRID) [PMID 30575818]; PTGR1 (BioGRID) [PMID 31436131]; PTMA (BioGRID) [PMID 31436131]; PTPA (BioGRID) [PMID 30575818].
AGR2 interacts with PTPN1 (BioGRID) [PMID 30575818]; PTTG2 (IntAct/BioGRID) [PMID 32296183]; PUF60 (BioGRID) [PMID 30575818]; PYGB (BioGRID) [PMID 30575818]; QARS1 (BioGRID) [PMID 30575818]; RAB10 (BioGRID) [PMID 30575818]; RAB11A (BioGRID) [PMID 30575818]; RAB11B (BioGRID) [PMID 30575818]; RAB14 (BioGRID) [PMID 30575818]; RAB15 (BioGRID) [PMID 31436131]; RAB18 (BioGRID) [PMID 30575818]; RAB1A (BioGRID) [PMID 30575818, 31436131]; RAB1B (BioGRID) [PMID 30575818]; RAB25 (BioGRID) [PMID 30575818]; RAB2A (BioGRID) [PMID 30575818]; RAB31 (BioGRID) [PMID 30575818]; RAB3A (BioGRID) [PMID 30575818]; RAB5A (BioGRID) [PMID 30575818]; RAB5B (BioGRID) [PMID 30575818]; RAB5C (BioGRID) [PMID 30575818, 31436131]; RAB6A (BioGRID) [PMID 30575818]; RAB7A (BioGRID) [PMID 30575818]; RACK1 (BioGRID) [PMID 30575818]; RALB (BioGRID) [PMID 30575818]; RAN (BioGRID) [PMID 30575818].
AGR2 interacts with RARA (BioGRID) [PMID 23402259]; RARS1 (BioGRID) [PMID 30575818]; RBFOX1 (IntAct/BioGRID) [PMID 32296183]; RBM14 (BioGRID) [PMID 30575818]; RBM46 (BioGRID) [PMID 30575818]; RBM8A (BioGRID) [PMID 30575818]; RBP5 (IntAct/BioGRID) [PMID 32296183]; RCC1 (BioGRID) [PMID 30575818]; RHOC (BioGRID) [PMID 30575818]; RIC3 (BioGRID) [PMID 30575818]; RICTOR (BioGRID) [PMID 30575818]; RIIAD1 (BioGRID) [PMID 32296183]; RMDN3 (BioGRID) [PMID 30575818]; RNF20 (BioGRID) [PMID 30575818]; RPL10 (BioGRID) [PMID 30575818]; RPL10A (BioGRID) [PMID 30575818]; RPL11 (BioGRID) [PMID 30575818]; RPL12 (BioGRID) [PMID 30575818]; RPL13A (BioGRID) [PMID 30575818]; RPL14 (BioGRID) [PMID 30575818]; RPL15 (BioGRID) [PMID 30575818]; RPL17 (BioGRID) [PMID 30575818]; RPL18 (BioGRID) [PMID 30575818]; RPL22 (BioGRID) [PMID 30575818]; RPL23 (BioGRID) [PMID 30575818].
AGR2 interacts with RPL23A (BioGRID) [PMID 30575818]; RPL24 (BioGRID) [PMID 30575818]; RPL27 (BioGRID) [PMID 30575818]; RPL27A (BioGRID) [PMID 30575818]; RPL28 (BioGRID) [PMID 30575818]; RPL29 (BioGRID) [PMID 30575818]; RPL3 (BioGRID) [PMID 30575818]; RPL31 (BioGRID) [PMID 30575818]; RPL32 (BioGRID) [PMID 30575818]; RPL34 (BioGRID) [PMID 30575818]; RPL35 (BioGRID) [PMID 30575818]; RPL35A (BioGRID) [PMID 30575818]; RPL36 (BioGRID) [PMID 30575818]; RPL36AL (BioGRID) [PMID 30575818]; RPL37A (BioGRID) [PMID 30575818]; RPL38 (BioGRID) [PMID 30575818]; RPL4 (BioGRID) [PMID 30575818]; RPL5 (BioGRID) [PMID 30575818]; RPL6 (BioGRID) [PMID 30575818]; RPL7 (BioGRID) [PMID 30575818]; RPL7A (BioGRID) [PMID 30575818]; RPL8 (BioGRID) [PMID 30575818]; RPL9 (BioGRID) [PMID 30575818]; RPL9P7 (BioGRID) [PMID 30575818]; RPL9P8 (BioGRID) [PMID 30575818].
AGR2 interacts with RPLP0 (BioGRID) [PMID 30575818]; RPN1 (BioGRID) [PMID 30575818]; RPN2 (BioGRID) [PMID 30575818]; RPS10 (BioGRID) [PMID 30575818]; RPS11 (BioGRID) [PMID 30575818]; RPS14 (BioGRID) [PMID 30575818]; RPS15 (BioGRID) [PMID 30575818]; RPS15A (BioGRID) [PMID 30575818]; RPS16 (BioGRID) [PMID 30575818]; RPS2 (BioGRID) [PMID 30575818]; RPS20 (BioGRID) [PMID 30575818]; RPS23 (BioGRID) [PMID 30575818]; RPS24 (BioGRID) [PMID 30575818]; RPS25 (BioGRID) [PMID 30575818]; RPS26P11 (BioGRID) [PMID 30575818]; RPS27 (BioGRID) [PMID 30575818]; RPS27L (BioGRID) [PMID 30575818]; RPS29 (BioGRID) [PMID 30575818]; RPS3 (BioGRID) [PMID 30575818]; RPS4X (BioGRID) [PMID 30575818]; RPS6 (BioGRID) [PMID 30575818]; RPS6KB1 (BioGRID) [PMID 30575818]; RPS7 (BioGRID) [PMID 30575818]; RPS8 (BioGRID) [PMID 30575818]; RPS9 (BioGRID) [PMID 30575818].
AGR2 interacts with RRAS2 (BioGRID) [PMID 30575818]; RRBP1 (BioGRID) [PMID 30575818]; RTCB (BioGRID) [PMID 30575818]; RTKN2 (BioGRID) [PMID 30575818]; RTL4 (IntAct/BioGRID) [PMID 32296183]; RTN3 (BioGRID) [PMID 30575818]; RTN4 (BioGRID) [PMID 30575818]; RUVBL1 (BioGRID) [PMID 30575818]; RUVBL2 (BioGRID) [PMID 20888340, 30575818]; RYR1 (BioGRID) [PMID 30575818]; S100A11 (BioGRID) [PMID 30575818]; S100A6 (BioGRID) [PMID 30575818, 31436131]; S100A7 (BioGRID) [PMID 31436131]; S100A8 (BioGRID) [PMID 31436131]; S100A9 (BioGRID) [PMID 31436131]; S100P (BioGRID) [PMID 30575818, 31436131]; SAFB (BioGRID) [PMID 30575818]; SAMM50 (BioGRID) [PMID 30575818]; SAR1A (BioGRID) [PMID 30575818]; SAR1B (BioGRID) [PMID 30575818]; SAXO1 (BioGRID) [PMID 30575818]; SCD (BioGRID) [PMID 30575818]; SCN8A (BioGRID) [PMID 30575818]; SDC3 (BioGRID) [PMID 32296183]; SEC23A (BioGRID) [PMID 30575818].
AGR2 interacts with SELENBP1 (BioGRID) [PMID 30575818]; SEPTIN2 (BioGRID) [PMID 30575818]; SEPTIN6 (BioGRID) [PMID 30575818]; SEPTIN9 (BioGRID) [PMID 30575818]; SERBP1 (BioGRID) [PMID 30575818]; SERPINH1 (BioGRID) [PMID 30575818]; SET (BioGRID) [PMID 31436131]; SF3B3 (BioGRID) [PMID 30575818]; SFN (BioGRID) [PMID 30575818]; SFPQ (BioGRID) [PMID 30575818]; SFXN1 (BioGRID) [PMID 30575818]; SGTA (IntAct/BioGRID) [PMID 32296183]; SGTB (IntAct/BioGRID) [PMID 32296183]; SH2D1B (IntAct/BioGRID) [PMID 32296183]; SH3GLB1 (IntAct) [PMID 32814053]; SHMT2 (BioGRID) [PMID 30575818]; SLC12A2 (BioGRID) [PMID 30575818]; SLC13A4 (BioGRID) [PMID 30575818]; SLC1A5 (BioGRID) [PMID 30575818]; SLC25A1 (BioGRID) [PMID 30575818]; SLC25A10 (BioGRID) [PMID 30575818]; SLC25A11 (BioGRID) [PMID 30575818]; SLC25A24 (BioGRID) [PMID 30575818]; SLC25A5 (BioGRID) [PMID 30575818]; SLC25A6 (BioGRID) [PMID 30575818].
AGR2 interacts with SLC3A2 (BioGRID) [PMID 30575818]; SLTM (BioGRID) [PMID 30575818]; SMARCC2 (BioGRID) [PMID 30575818]; SMS (BioGRID) [PMID 30575818]; SND1 (BioGRID) [PMID 30575818]; SNRNP200 (BioGRID) [PMID 30575818]; SNRPD1 (BioGRID) [PMID 30575818]; SNRPD2 (BioGRID) [PMID 30575818]; SNRPN (BioGRID) [PMID 30575818]; SORD (BioGRID) [PMID 30575818]; SPAG17 (BioGRID) [PMID 30575818]; SPAG5 (BioGRID) [PMID 30575818]; SPNS2 (BioGRID) [PMID 30575818]; SPOCK1 (BioGRID) [PMID 30575818]; SPTA1 (BioGRID) [PMID 30575818]; SPTAN1 (BioGRID) [PMID 30575818]; SPTBN1 (BioGRID) [PMID 30575818]; SQSTM1 (BioGRID) [PMID 31436131]; SRCAP (BioGRID) [PMID 30575818]; SRM (BioGRID) [PMID 30575818]; STARD10 (BioGRID) [PMID 30575818]; STARD13 (BioGRID) [PMID 30575818]; STAU1 (BioGRID) [PMID 30575818]; STIP1 (BioGRID) [PMID 30575818]; STK16 (IntAct/BioGRID) [PMID 32296183].
AGR2 interacts with STK38 (BioGRID) [PMID 35831314]; STMN1 (BioGRID) [PMID 35831314]; STOM (BioGRID) [PMID 30575818]; STOML2 (BioGRID) [PMID 30575818]; STRAP (BioGRID) [PMID 30575818]; STX16 (BioGRID) [PMID 30575818]; STXBP3 (BioGRID) [PMID 30575818]; SYNCRIP (BioGRID) [PMID 30575818]; SYNE1 (BioGRID) [PMID 30575818]; SYNE2 (BioGRID) [PMID 30575818]; TAGLN (IntAct) [PMID 17353931]; TAGLN2 (BioGRID) [PMID 30575818, 31436131]; TALDO1 (BioGRID) [PMID 30575818, 31436131]; TARDBP (BioGRID) [PMID 30575818]; TARS1 (BioGRID) [PMID 30575818]; TCEA2 (IntAct/BioGRID) [PMID 32296183]; TCP1 (BioGRID) [PMID 30575818, 31436131]; TDRD10 (BioGRID) [PMID 30575818]; TFAP2D (IntAct/BioGRID) [PMID 32296183]; TFG (BioGRID) [PMID 30575818]; TFRC (BioGRID) [PMID 30575818]; TGM2 (BioGRID) [PMID 30575818]; THOC1 (IntAct/BioGRID) [PMID 32296183]; THOP1 (BioGRID) [PMID 30575818]; TKT (BioGRID) [PMID 30575818, 31436131].
AGR2 interacts with TLE5 (IntAct/BioGRID) [PMID 32296183]; TLN1 (BioGRID) [PMID 30575818]; TMED2 (BioGRID) [PMID 30575818]; TMED7 (BioGRID) [PMID 30575818]; TMEM106B (BioGRID) [PMID 33545068]; TMEM123 (BioGRID) [PMID 20888340]; TMEM14C (BioGRID) [PMID 30575818]; TMEM200A (BioGRID) [PMID 30575818]; TMEM205 (BioGRID) [PMID 30575818]; TOMM40 (BioGRID) [PMID 30575818]; TOMM70 (BioGRID) [PMID 30575818]; TONSL (BioGRID) [PMID 30575818]; TOP1 (BioGRID) [PMID 30575818]; TPI1 (BioGRID) [PMID 30575818, 31436131]; TPM3 (BioGRID) [PMID 30575818, 31436131]; TPT1 (BioGRID) [PMID 30575818]; TRAF2 (IntAct/BioGRID) [PMID 32296183]; TRAP1 (BioGRID) [PMID 30575818]; TRIM25 (BioGRID) [PMID 30575818]; TRIM28 (BioGRID) [PMID 30575818]; TRIM4 (BioGRID) [PMID 30575818]; TSTD2 (IntAct/BioGRID) [PMID 32296183]; TTN (BioGRID/HPRD) [PMID 11448995, 30575818]; TUBA1C (BioGRID) [PMID 30575818]; TUBA3D (BioGRID) [PMID 30575818].
AGR2 interacts with TUBB (BioGRID) [PMID 30575818]; TUBB2A (BioGRID) [PMID 30575818]; TUBB3 (BioGRID) [PMID 30575818]; TUBB4A (BioGRID) [PMID 30575818]; TUBB4B (BioGRID) [PMID 30575818]; TUBB6 (BioGRID) [PMID 30575818]; TUFM (BioGRID) [PMID 30575818]; TXN (BioGRID) [PMID 30575818, 31436131]; TXNDC5 (BioGRID) [PMID 30575818]; TXNRD1 (BioGRID) [PMID 30575818]; TYK2 (IntAct) [PMID 32296183]; U2AF2 (BioGRID) [PMID 30575818]; UAP1 (BioGRID) [PMID 30575818]; UBC (BioGRID) [PMID 30575818]; UBE2I (BioGRID) [PMID 32296183]; UBE2M (BioGRID) [PMID 30575818]; UBE2V1 (BioGRID) [PMID 30575818]; UBQLN1 (IntAct/BioGRID) [PMID 25416956, 32296183]; UBQLN2 (IntAct/BioGRID) [PMID 32296183]; UBQLN4 (IntAct/BioGRID/HPRD) [PMID 16713569]; UBR4 (BioGRID) [PMID 30575818]; UFD1 (BioGRID) [PMID 30575818]; UGGT1 (BioGRID) [PMID 30575818]; UNC79 (BioGRID) [PMID 30575818]; UPF1 (BioGRID) [PMID 30575818].
AGR2 interacts with UQCR10 (BioGRID) [PMID 30575818]; UQCRC1 (BioGRID) [PMID 30575818]; UQCRFS1 (BioGRID) [PMID 30575818]; UQCRFS1P1 (BioGRID) [PMID 30575818]; USP14 (BioGRID) [PMID 30575818]; USP20 (BioGRID) [PMID 32296183]; USP5 (BioGRID) [PMID 30575818]; USP7 (BioGRID) [PMID 30575818]; UTRN (BioGRID) [PMID 30575818]; VAPA (BioGRID) [PMID 31436131]; VAPB (BioGRID) [PMID 30575818]; VAT1 (BioGRID) [PMID 30575818]; VAV2 (BioGRID) [PMID 30575818]; VCL (BioGRID) [PMID 30575818]; VCP (BioGRID) [PMID 30575818, 35562734]; VDAC1 (BioGRID) [PMID 30575818]; VDAC2 (BioGRID) [PMID 30575818]; VDAC3 (BioGRID) [PMID 30575818]; VEZF1 (IntAct/BioGRID) [PMID 32296183]; VIM (BioGRID) [PMID 30575818]; VPS33A (BioGRID) [PMID 30575818]; WARS1 (BioGRID) [PMID 30575818]; WDR1 (BioGRID) [PMID 30575818]; WDR81 (BioGRID) [PMID 30575818]; XPNPEP1 (BioGRID) [PMID 30575818].
AGR2 interacts with XPOT (BioGRID) [PMID 30575818]; XRCC1 (BioGRID) [PMID 31436131]; XRCC5 (BioGRID) [PMID 30575818, 31436131]; XRCC6 (BioGRID) [PMID 30575818]; XRN2 (BioGRID) [PMID 30575818]; YAF2 (BioGRID) [PMID 27684187]; YBX1 (BioGRID) [PMID 30575818]; YWHAB (BioGRID) [PMID 30575818, 31436131]; YWHAE (BioGRID) [PMID 30575818, 31436131]; YWHAG (BioGRID) [PMID 30575818]; YWHAH (BioGRID) [PMID 30575818]; YWHAQ (BioGRID) [PMID 30575818]; YWHAZ (BioGRID) [PMID 30575818, 31436131]; ZDHHC24 (IntAct) [PMID 32296183]; ZFHX3 (BioGRID) [PMID 30575818]; ZMPSTE24 (BioGRID) [PMID 30575818]; ZNF131 (BioGRID) [PMID 26841866]; ZNF169 (BioGRID) [PMID 30575818]; ZNF410 (IntAct) [PMID 32296183]; ZNF561 (BioGRID) [PMID 30575818]; ZNF749 (BioGRID) [PMID 30575818]; ZNF805 (BioGRID) [PMID 30575818]; ZRANB1 (BioGRID) [PMID 35944360]; ZZEF1 (BioGRID) [PMID 30575818].